# protein K6-linked deubiquitination

Organism: Gallus gallus
Source: Gene Ontology annotations
Aspect: biological process
Evidence codes: IEA electronic annotation

A protein deubiquitination process in which a K6-linked ubiquitin chain, i.e. a polymer of ubiquitin formed by linkages between lysine residues at position 6 of the ubiquitin monomers, is removed from a protein.

Genes annotated directly (2):
- OTUD3 (OTU deubiquitinase 3): involved in, IEA
- USP30 (ubiquitin specific peptidase 30): involved in, IEA

Identifier: GO:0044313
Parent terms: is a protein deubiquitination
